ZNF695 (zinc finger protein 695)
Homo sapiens, ChEA3 tissue library, innate immunity

Content: genes co-expressed with the factor in samples of this tissue

Co-expressed genes (300):
RP11-553N16.1, C6orf163, RP11-355O1.7, FCRL5, RP5-961K14.2, SNTN, STKLD1, CES3, RPSAP49, CPN2, ACTG1P17, GUSBP5, RP11-466F5.6, FLJ42102, PABPC1P3, LDHAL6CP, RGSL1, POU6F2, PRSS40A, GRAP2, PCDHGA5, MBLAC1, SRP54-AS1, TMEM213, LGSN,
RBM41, AL049794.1, EIF5AP2, C1orf167, CTD-3035D6.1, RP11-244E17.1, RPS7P7, UNC45B, PIWIL1, TEX11, PTCHD1, PRKXP1, PSORS1C1, CCDC138, PTCD2, FANCC, ZNF682, PIN4P1, ZPBP2, TMC2, PRND, RP11-308D16.2, MUC15, EXOG, RP11-346I3.2,
RP11-99A14.1, CTC-421K24.1, C4orf17, RP11-673D15.7, RP11-209M4.1, RGR, FRMPD2, SMIM31, USP29, G6PC1, DHODH, ADAMTS7P4, CDC20B, SLC22A25, DAOA, CYP17A1, STXBP4, AC007040.11, NFX1, SPDYE2, BLK, SLC35F4, GPX2, PPP1R2P1, BCO2,
PKD2L2, PABPC1P11, RP11-567M21.3, RP11-1016B18.1, RPL5P5, RP11-369K16.1, CH17-60O17.11, IGHVII-44-2D, MTCO1P25, TSACC, LYG2, DUSP18, GFRAL, CEACAM22P, ZNF625, CTC-457E21.5, RP1L1, LINC00933, ZNF365, RP3-499B10.3, ART3, MTCO2P2, ANKRD62, RP11-302B13.5, RP5-1063M23.3,
GINS3, SERPINB5, ITK, CALHM1, CTD-2542C24.2, FFAR1, PDE7B, GVQW1, RP11-111H13.1, DYNC2I2, PIGFP2, ASB16, HYAL4, CASP14, CD300LD, RP11-77H9.1, LCK, SLC28A2, KLRG1, ILDR1, FLG2, IGSF1, LHFPL5, DMAC2, TPRXL,
GTF2IP11, C20orf144, TANGO6, RP11-58K22.2, TSPAN19, TPTE2P2, ASPA, PMS2P9, GAPDHP42, DRC3, METTL21EP, IYD, IGHJ2, RP11-6L6.2, BCL2L15, IGKV4-1, RP11-950K24.2, RPS26P47, VN1R2, TMEM156, SLC36A2, LIAS, TRAV5, IGFL4, TSTD3P,
ESRRG, AL365202.1, CEP164P1, TRAJ32, TAF9BP1, BUB3, CELA3B, POTEH, LECT2, ANTXRLP1, PCED1B, CD19, ZNF812P, H4C16, DNAH8, LAX1, RP11-216N14.7, GGT6, ANAPC1P1, ZIM3, RP11-810K23.6, RP5-828K20.1, CKLF-CMTM1, SAMD11P1, ADAM6,
MTCO2P33, RP11-1360M22.2, ELOCP20, RP1-207H1.2, RP11-93O14.1, AC104978.1, COX6B2, ELOCP28, RPL21P106, ABCD2, TRAJ42, TCAM1P, IL3, RPA1, ZNF962P, TNPO1P3, TNPO1P2, RAD1P2, ENPP7P6, ZNF488, SLC19A4P, DCDC2, ATP5MGP3, MLYCD, RP4-535B20.2,
ADGRF3, GOLGA8IP, PYHIN1, IL12RB2, CGA, CNGB1, LGR6, DPH2, C11orf65, LIG1, MTPAP, TCEA1P4, KHDC1, FAM153B, CA6, ITM2A, AC083899.1, SPDYE2B, TRIP13, TTC16, PLS1, IL20RB, RPS11P7, AC133965.1, ZNF355P,
IGHV4-34, THEMIS, IGHV4-31, PLA2G4E, CBLN4, MOCS3, HMGN2P17, LMAN1L, TRAJ33, RPS18P9, NPRL2, WDR93, CFAP65, TRAF6P1, CNBD2, RASSF9, FSAF1, ASZ1, TREML2, RP11-118H4.1, RP11-3D23.1, SIRT5, RP11-468E2.6, RBFOX3, DFFB,
ESAM, CTD-2179L22.1, RP11-153I24.5, UBA52P5, FBXW12, XXBAC-BPG181B23.6, NPM1P30, ZNF814, FAM9C, AC007969.5, RP11-364B6.2, IL2RB, CTD-2583A14.10, FUT1, PRR23C, PDILT, MFSD2B, ZNF460, PARN, RP11-630I5.1, TEX35, SPDYE10, KCNH6, RP11-386I23.1, ARGFXP2,
WDR72, FABP2, CENPCP1, CD8A, NTAN1P2, ART4, MTND5P5, DET1, RP11-643G16.4, ZNF717, RP5-1147A1.1, KCNJ14, C16orf95, ITFG2, SEL1L2, TBX4, AP006285.1, AP006285.2, CBR4, RP11-390M11.1, UVSSA, TMEM210, IQANK1, CHTF18, CABP1
